adenylate cyclase-modulating G protein-coupled receptor signaling pathway
Dictyostelium discoideum, Gene Ontology annotations

A G protein-coupled receptor signaling pathway in which the signal is transmitted via the activation or inhibition of adenylyl cyclase activity and a subsequent change in the intracellular concentration of cyclic AMP (cAMP).

Identifier: GO:0007188
Synonyms: adenylate cyclase-modulating GPCR signaling pathway; G protein signaling, coupled to cAMP nucleotide second messenger; G protein signaling, coupled to cyclic AMP nucleotide second messenger; G protein signalling, coupled to cAMP nucleotide second messenger; G protein signalling, coupled to cyclic AMP nucleotide second messenger; G-protein signaling, coupled to cAMP nucleotide second messenger
Parent terms: is a G protein-coupled receptor signaling pathway
Child terms with annotated genes: adenylate cyclase-activating G protein-coupled receptor signaling pathway (54); adenylate cyclase-inhibiting G protein-coupled receptor signaling pathway (3)
Aspect: biological process
Evidence codes: IBA biological aspect of ancestor; IDA direct assay; IMP mutant phenotype

Genes annotated directly (6):
- dagA (PH domain-containing protein): involved in, IDA PMID:15563608; IDA PMID:17606871
- gpaB (G-protein subunit alpha 2): involved in, IDA PMID:15563608; IBA
- gpbA (G protein b): involved in, IDA PMID:15563608
- pten (3-phosphatidylinositol 3-phosphatase): involved in, IDA PMID:17606871
- rasC (Ras GTPase): involved in, IMP PMID:15143344
- rasG (Ras GTPase): involved in, IMP PMID:15143344

Genes annotated directly: involved in, IBA (12):
gpaI, gbqA, gpaG, gpaA, gpaD, gpaJ, gpaF, gpaH, gpaC, gpaL, gpaK, gpaE

Further genes annotated to more specific terms (53):
- mlkA (CAM kinase)
- gtaM (GATA zinc finger domain-containing protein 13)
- yakA (DYRK family protein kinase)
- pdsA (cAMP phosphodiesterase)
- pkaR (protein kinase A regulatory subunit)
- dia2 (hypothetical protein)
- pdeD (beta-lactamase domain-containing protein)
- crlG (G-protein-coupled receptor family protein)
- DG1106 (Kelch repeat-containing protein)
- carA-1 (G-protein-coupled receptor)
- ifkA (GCN2 subfamily protein kinase)
- DDB_G0283015 (hypothetical protein)
- carD (G-protein-coupled receptor)
- DDB_G0277115 (doublecortin domain-containing protein)
- acaA (adenylate cyclase)
- adprt1A (NAD+ ADP-ribosyltransferase)
- gskA (GSK family protein kinase)
- crlF (G-protein-coupled receptor family protein)
- crlD (G-protein-coupled receptor family protein)
- crlC (G-protein-coupled receptor family protein)
- crlA (G-protein-coupled receptor family protein)
- DDB_G0281891 (RabGAP/TBC domain-containing protein)
- crlE (G-protein-coupled receptor family protein)
- DDB_G0288147 (PKC domain-containing protein, PE/DAG binding)
- carC (G-protein-coupled receptor)
- dhkA (HisK family protein kinase)
- gbfA (G-box binding factor)
- zakA (CZAK family protein kinase)
- fttB (hypothetical protein)
- carA-2 (G-protein-coupled receptor)
- cafA (hypothetical protein)
- pdeE (beta-lactamase domain-containing protein)
- pkaC (PKA family protein kinase)
- ctnA (component of the counting factor complex)
- gtaC (GATA zinc finger domain-containing protein 3)
- ctxA (actin binding protein)
- pspA (cell surface glycoprotein PsA precursor)
- cpiA (cystatin A1)
- pkaD (PKA family protein kinase)
- carB (G-protein-coupled receptor)
- lis1 (WD40 repeat-containing protein)
- ctxB (cortexillin II)
- crlB (G-protein-coupled receptor family protein)
- mfeA (hypothetical protein)
- erkB (ERK subfamily protein kinase)
- dhkK (HisK family protein kinase)
- dscE (discoidin II)
- rckA (RGS domain-containing protein)
- srfB (hypothetical protein)
- rasD (Ras GTPase)
- torA (hypothetical protein)
- DDB_G0284029 (PKA family protein kinase)
- hd (Huntingtin family protein)
